Organism: Homo sapiens
Source: Enrichr library ProteomicsDB 2020
Set type: proteins with high abundance in a cell line or tissue by mass spectrometry
Resource: https://www.proteomicsdb.org/

Genes (163):
STOML2, SNX14, RPRD1B, TTC21B, RPL29, C1QBP, PRKCSH, MACROH2A1, TWF2, AKR1C2, S100A6, FKBP10, LOXL4, RPS19, CDC37, SCCPDH, RAD23B, PRPF19, KDM6A, ADAT1, HNRNPM, MANSC1, CARHSP1, TRERF1, CACYBP,
NHSL1, CCT3, IQGAP1, ABHD14B, RUVBL1, ERO1B, ITPA, CSPG4, PCBP2, WNK4, S100A1, GSN, MED30, LARP6, ALDH1A3, VPS28, QDPR, EIF5A, AMOTL1, HMGA1, PLXNA2, CASZ1, RPS25, ETHE1, MAGEA4,
GSTP1, FAM114A1, NES, SENP6, TPD52L2, METTL1, FAAP100, CSPP1, S100A10, PFDN2, LZTFL1, FBXO11, PXN, ASH1L, LMNA, POFUT1, REST, BANF1, TPCN1, TNRC18, SF1, ILF3, IMPDH2, COLGALT1, MTAP,
DIABLO, RPL12, DPY30, BARD1, BCOR, NDEL1, USP40, COX6A1, RPL10A, PPP2R1A, SHROOM3, SOD1, MPI, ANP32E, PSMD11, GTF2IRD1, SARM1, RPL13, MED21, ALDOC, ATOX1, SH3BGRL3, LYST, SLC26A2, MTPN,
RASAL1, ANXA1, SREBF2, CTSL, TBX3, VAMP3, CCT6B, SDF2, LATS1, SPRY4, MCFD2, CHPT1, PSAP, LMTK2, ACP6, HEXIM1, INPP5F, FRMD4A, CNPY2, EPC1, NFIX, YIPF2, ANP32B, LYPLA2, ARHGAP39,
HSBP1, RGL2, AHDC1, PHC2, EVI5, ITGB8, ZBTB2, CLIC4, PGK1, S100B, HPCAL1, PHF21A, SNRPD1, PHF12, UBA1, RPLP2, ILF2, TNRC6C, BCCIP, VIM, COX5B, EPN1, CBFA2T2, MED9, STARD13,
PGAM1, KCTD15, FCER1G, PYGB, APBB1, POLI, CAPS, UTS2, S100A13, DCAF16, SIK2, MAPK1IP1L, AK2

Gene set: Melanoma A-375 BTO:0002806 2hrs 15cm
